nephrotic syndrome type 18
Rattus norvegicus, Alliance of Genome Resources disease annotations

A familial nephrotic syndrome that has material basis in by homozygous or compound heterozygous mutation in the NUP133 gene on chromosome 1q42.

Identifier: DOID:0080393
Synonyms: NPHS18
Parent terms: is a autosomal recessive disease; is a familial nephrotic syndrome
Evidence codes: IEA electronic annotation

Associated genes (1):
- Nup133 (nucleoporin 133): implicated via orthology, IEA based on NUP133 (Hsa)
